Organism: Sus scrofa
Source: Gene Ontology annotations
Aspect: molecular function
Evidence codes: EXP inferred from experiment; IEA electronic annotation; ISS sequence or structural similarity

Genes annotated directly (2):
- AKR1A1 (aldo-keto reductase family 1 member A1): enables, EXP PMID:12732097; IEA
- AKR1B1 (aldo-keto reductase family 1 member B): enables, ISS; IEA

GO term: glycerol dehydrogenase (NADP+) activity
Catalysis of the reaction: glycerol + NADP+ = D-glyceraldehyde + NADPH.
Identifier: GO:0047956
Parent terms: is a oxidoreductase activity, acting on the CH-OH group of donors, NAD or NADP as acceptor
